# autosomal recessive isolated ectopia lentis 2

Organism: Homo sapiens
Source: Rat Genome Database disease ontology annotations
Evidence codes: IAGP association of genotype and phenotype; ISS sequence or structural similarity

An isolated ectopia lentis that has material basis in homozygous or compound heterozygous mutation in the ADAMTSL4 gene on chromosome 1q21.

Genes annotated directly (1):
- ADAMTSL4 (ADAMTS like 4): IAGP from ClinVar; IAGP from OMIM; IAGP from ClinVar PMID:20564469; 5 more

Identifier: DOID:0111149
Synonyms: ECTOL2; Isolated Ectopia Lentis, Autosomal Recessive
Parent terms: is a autosomal recessive disease; is a isolated ectopia lentis
